Organism: Homo sapiens
Source: miEAA, miRWalk GO mature

microRNAs (75):
hsa-miR-652-3p, hsa-miR-215-5p, hsa-miR-769-3p, hsa-miR-877-5p, hsa-miR-30e-5p, hsa-miR-100-5p, hsa-miR-93-5p, hsa-miR-32-5p, hsa-miR-93-3p, hsa-miR-130b-5p, hsa-miR-192-5p, hsa-miR-99b-3p, hsa-miR-1229-3p, hsa-miR-26a-5p, hsa-miR-339-5p, hsa-miR-378a-3p, hsa-miR-92a-1-5p, hsa-miR-26b-5p, hsa-miR-28-5p, hsa-miR-221-3p, hsa-miR-186-5p, hsa-miR-296-3p, hsa-miR-324-5p, hsa-miR-589-3p, hsa-miR-185-5p,
hsa-miR-375-3p, hsa-miR-331-3p, hsa-miR-30c-5p, hsa-miR-501-5p, hsa-miR-484, hsa-miR-155-5p, hsa-miR-218-5p, hsa-miR-421, hsa-miR-877-3p, hsa-miR-17-5p, hsa-miR-320a-3p, hsa-miR-197-3p, hsa-miR-23b-3p, hsa-miR-1260b, hsa-miR-335-5p, hsa-miR-15b-5p, hsa-miR-99b-5p, hsa-miR-196a-5p, hsa-miR-18a-5p, hsa-miR-324-3p, hsa-miR-99a-5p, hsa-miR-769-5p, hsa-miR-24-3p, hsa-miR-340-3p, hsa-miR-149-5p,
hsa-miR-1226-3p, hsa-let-7a-5p, hsa-miR-7-5p, hsa-miR-222-3p, hsa-let-7f-5p, hsa-miR-497-5p, hsa-let-7g-5p, hsa-miR-342-3p, hsa-miR-423-3p, hsa-miR-16-5p, hsa-miR-181b-5p, hsa-miR-96-5p, hsa-miR-106b-5p, hsa-miR-10a-5p, hsa-miR-125b-5p, hsa-miR-92a-3p, hsa-miR-25-3p, hsa-miR-125a-5p, hsa-miR-505-3p, hsa-miR-193b-3p, hsa-miR-615-3p, hsa-miR-30a-5p, hsa-let-7b-5p, hsa-miR-361-3p, hsa-miR-455-3p

microRNA set: GO0003746 translation elongation factor activity
